positive regulation of penile erection (GO:0060406)
Rattus norvegicus, miEAA, GO Annotations indirect mature

microRNAs (1):
- rno-miR-133a-3p
